collagen metabolic process
Danio rerio, FishEnrichr library Phenotype GeneRIF Predicted zscore

Set type: genes predicted for the term from their co-expression with genes already linked to it

Genes (77):
- vwa2 (von Willebrand factor A domain containing 2)
- adgra2 (adhesion G protein-coupled receptor A2)
- jag1b (jagged canonical Notch ligand 1b)
- rbm24a (RNA binding motif protein 24a)
- cdh2 (cadherin 2, type 1, N-cadherin (neuronal))
- fras1 (Fraser extracellular matrix complex subunit 1)
- tgfb1a (transforming growth factor, beta 1a)
- gfi1aa (growth factor independent 1A transcription repressor a)
- hmcn2 (hemicentin 2)
- sptan1 (spectrin alpha, non-erythrocytic 1)
- itga6b (integrin subunit alpha 6b)
- s100s (S100 calcium binding protein S)
- myo18aa (myosin XVIIIAa)
- boc (BOC cell adhesion associated, oncogene regulated)
- dpt (dermatopontin)
- col4a6 (collagen, type IV, alpha 6)
- col18a1a (collagen type XVIII alpha 1 chain a)
- itga8 (integrin subunit alpha 8)
- agrn (agrin)
- angptl2b (angiopoietin like 2b)
- col1a2 (collagen, type I, alpha 2)
- cav1 (caveolin 1)
- itgav (integrin subunit alpha V)
- tmc1 (transmembrane channel-like 1)
- mmp15a (matrix metallopeptidase 15a)
- slc17a8 (solute carrier family 17 member 8)
- tbx2b (T-box transcription factor 2b)
- fgf10b (fibroblast growth factor 10b)
- erbb3a (erb-b2 receptor tyrosine kinase 3a)
- mmp2 (matrix metallopeptidase 2)
- lama5 (laminin subunit alpha 5)
- fbn3 (fibrillin 3)
- smyhc1 (slow myosin heavy chain 1)
- mmp14a (matrix metallopeptidase 14a (membrane-inserted))
- notch2 (notch receptor 2)
- col1a1b (collagen, type I, alpha 1b)
- fn1a (fibronectin 1a)
- col4a5 (collagen type IV alpha 5 chain)
- pcsk5a (proprotein convertase subtilisin/kexin type 5a)
- erbb2 (erb-b2 receptor tyrosine kinase 2)
- mdka (midkine a)
- fgfr2 (fibroblast growth factor receptor 2)
- fgf10a (fibroblast growth factor 10a)
- myo6b (myosin VIb)
- vclb (vinculin b)
- cldnk (claudin k)
- piezo1 (piezo type mechanosensitive ion channel component 1 (Er blood group))
- pdgfrb (platelet-derived growth factor receptor, beta polypeptide)
- lrp5 (low density lipoprotein receptor-related protein 5)
- lamb1a (laminin subunit beta 1a)
- sox21a (SRY-box transcription factor 21a)
- sfrp2 (secreted frizzled-related protein 2)
- thbs4b (thrombospondin 4b)
- and1 (actinodin1)
- svep1 (sushi, von Willebrand factor type A, EGF and pentraxin domain containing 1)
- ptch2 (patched 2)
- ltbp3 (latent transforming growth factor beta binding protein 3)
- itgb1a (integrin subunit beta 1a)
- sparc (secreted protein, acidic, cysteine-rich (osteonectin))
- pax2a (paired box 2a)
- kremen1 (kringle containing transmembrane protein 1)
- meis1b (Meis homeobox 1 b)
- creb3l2 (cAMP responsive element binding protein 3 like 2)
- adgrg6 (adhesion G protein-coupled receptor G6)
- mmp14b (matrix metallopeptidase 14b (membrane-inserted))
- tmc2a (transmembrane channel-like 2a)
- lum (lumican)
- aldh1a3 (aldehyde dehydrogenase 1 family, member A3)
- six1b (SIX homeobox 1b)
- notch3 (notch receptor 3)
- cdon (cell adhesion associated, oncogene regulated)
- hapln1a (hyaluronan and proteoglycan link protein 1a)
- col1a1a (collagen, type I, alpha 1a)
- atoh1a (atonal bHLH transcription factor 1a)
- ntn2 (netrin 2)
- sox9a (SRY-box transcription factor 9a)
- cavin1b (caveolae associated protein 1b)
